# oxygen consumption increased

Organism: Caenorhabditis elegans
Source: WormBase phenotype annotations

Animals exhibit an increased rate of oxygen utilization compared to control animals.

Genes whose perturbation gives this phenotype (7):
- aak-2 (5'-AMP-activated protein kinase catalytic subunit alpha-2): (allele) WBPaper00032396
- acy-3 (adenylate cyclase): (RNAi) WBPaper00048623
- daf-2 (Insulin-like receptor subunit beta;Protein kinase domain-containing protein;receptor protein-tyrosine kinase): (allele) WBPaper00035277
- gei-8 (Nuclear receptor corepressor 1): (RNAi) WBPaper00040415
- mev-1 (Succinate dehydrogenase cytochrome b560 subunit, mitochondrial): (allele) WBPaper00045266
- phb-1 (Mitochondrial prohibitin complex protein 1): (RNAi) WBPaper00035277
- phb-2 (Mitochondrial prohibitin complex protein 2): (RNAi) WBPaper00035277

Identifier: WBPhenotype:0002269
Parent terms: is a oxygen consumption variant
